Erythropoietin (EPO)
Therapeutic Target Database, clinical trial target

Gene: EPO
Synonyms: Epoetin
Function: Binds to EPOR leading to EPOR dimerization and JAK2 activation thereby activating specific downstream effectors, including STAT1 and STAT3. Hormone involved in the regulation of erythrocyte proliferation and differentiation and the maintenance of a physiological level of circulating erythrocyte mass.

Drugs by highest clinical status
Phase 2: MK-2578 (agonist); LKA651
Phase 1/2: Erythropoietin-transfected autologous cell therapy (modulator)
Phase 1: Long-acting erythropoietin conjugate (modulator); GC-1113 (modulator)
Discontinued in Phase 1: FC EPO (agonist)
Terminated: GLY-515n (modulator)
